nucleotide catabolic process
Saccharomyces cerevisiae S288C, Gene Ontology annotations

The chemical reactions and pathways resulting in the breakdown of nucleotides, any nucleoside that is esterified with (ortho)phosphate or an oligophosphate at any hydroxyl group on the glycose moiety; may be mono-, di- or triphosphate; this definition includes cyclic-nucleotides (nucleoside cyclic phosphates).

Identifier: GO:0009166
Synonyms: nucleotide breakdown; nucleotide catabolism; nucleotide degradation
Parent terms: is a nucleotide metabolic process; is a nucleoside phosphate catabolic process
Child terms with annotated genes: purine nucleotide catabolic process (30); pyrimidine nucleotide catabolic process (2); deoxyribonucleoside triphosphate catabolic process (2); cyclic nucleotide catabolic process (1); ribonucleotide catabolic process (28); diadenosine polyphosphate catabolic process (1); pyridine nucleotide catabolic process (27)
Aspect: biological process
Evidence codes: IBA biological aspect of ancestor; IEA electronic annotation; IMP mutant phenotype

Genes annotated directly (4):
- PHM8 (bifunctional nucleotidase/lysophosphatidic acid phosphatase): involved in, IMP PMID:23670538; IBA
- PHO8 (alkaline phosphatase PHO8): acts upstream of or within, IMP (happens during cellular response to nitrogen starvation) PMID:25468960
- SDT1 (nucleotidase): involved in, IBA
- SMN1 (Smn1p): involved in, IEA

Further genes annotated to more specific terms (32):
CDC19 DDP1 DUT1 EMI2 ENO1 ENO2 ERR1 ERR2 ERR3 FBA1 FBP1 GLK1 GPM1 GPM2 GPM3 HAM1 HXK1 HXK2 ISN1 NGK1 NPY1 PDE1 PFK1 PFK2 PGI1
PGK1 PYK2 TDH1 TDH2 TDH3 TPI1 YND1
